microRNA set: RP11-360L9.7
Species: Homo sapiens
Database: miEAA, NPInter precursor

microRNAs (1):
hsa-mir-6807
